Organism: Escherichia coli K-12
Source: Gene Ontology annotations
Aspect: molecular function
Evidence codes: IBA biological aspect of ancestor; IDA direct assay; IEA electronic annotation; IMP mutant phenotype

Genes annotated directly (5):
- fieF (Zn(2(+))/Fe(2(+))/Cd(2(+)) exporter): enables, IEA
- pitA (metal phosphate:H(+) symporter PitA): enables, IMP PMID:10713426
- zitB (Zn(2(+))/Cd(2(+))/Ni(2(+))/Cu(2(+)) exporter): enables, IMP PMID:11443104; IEA; IBA
- zntB (Zn(2(+)):H(+) symporter): enables, IDA PMID:29101379; IEA
- zupT (divalent metal ion transporter ZupT): enables, IDA PMID:34793140; IBA; IEA

Further genes annotated to more specific terms (3):
- znuC (Zn(2(+)) ABC transporter ATP binding subunit)
- zntA (Zn(2(+))/Cd(2(+))/Pb(2(+)) exporting P-type ATPase)
- znuB (Zn(2(+)) ABC transporter membrane subunit)

GO term: zinc ion transmembrane transporter activity
Enables the transfer of zinc (Zn) ions from one side of a membrane to the other.
Identifier: GO:0005385
Parent terms: is a transition metal ion transmembrane transporter activity
Child terms with annotated genes: high-affinity zinc transmembrane transporter activity (1); ABC-type zinc transporter activity (1); P-type zinc transporter activity (1); zinc efflux transmembrane transporter activity (1); zinc:proton antiporter activity (1)
